Organism: Homo sapiens
Source: Harmonizome dataset HMDB Metabolites of Enzymes
Set type: metabolite
Association: protein-metabolite associations by manual literature curation
Measurement: association by literature curation

Genes (34):
- MOGAT3 (monoacylglycerol O-acyltransferase 3)
- MOGAT2 (monoacylglycerol O-acyltransferase 2)
- APOA4 (apolipoprotein A4)
- CPT2 (carnitine palmitoyltransferase 2)
- DGAT1 (diacylglycerol O-acyltransferase 1)
- LIPC (lipase C, hepatic type)
- CES1 (carboxylesterase 1)
- PNLIPRP2 (pancreatic lipase related protein 2 (gene/pseudogene))
- SLC27A1 (solute carrier family 27 member 1)
- APOB (apolipoprotein B)
- APOA1 (apolipoprotein A1)
- APOA5 (apolipoprotein A5)
- CD36 (CD36 molecule (CD36 blood group))
- PNPLA3 (patatin like domain 3, 1-acylglycerol-3-phosphate O-acyltransferase)
- DGAT2 (diacylglycerol O-acyltransferase 2)
- CETP (cholesteryl ester transfer protein)
- CPT1A (carnitine palmitoyltransferase 1A)
- LPL (lipoprotein lipase)
- LIPE (lipase E, hormone sensitive type)
- P4HB (prolyl 4-hydroxylase subunit beta)
- CPT1B (carnitine palmitoyltransferase 1B)
- LIPA (lipase A, lysosomal acid type)
- LIPG (lipase G, endothelial type)
- APOC3 (apolipoprotein C3)
- PNLIPRP1 (pancreatic lipase related protein 1)
- MOGAT1 (monoacylglycerol O-acyltransferase 1)
- CEL (carboxyl ester lipase)
- PLB1 (phospholipase B1)
- LIPF (lipase F, gastric type)
- PNLIP (pancreatic lipase)
- MTTP (microsomal triglyceride transfer protein)
- PNPLA4 (patatin like domain 4, phospholipase and triacylglycerol lipase)
- MGLL (monoglyceride lipase)
- APOE (apolipoprotein E)

Gene set: TG(15:0/20:5(5Z,8Z,11Z,14Z,17Z)/20:4(5Z,8Z,11Z,14Z))
Link: http://www.hmdb.ca/metabolites/HMDB43732
